# pyrimidine deoxyribonucleoside monophosphate biosynthetic process

Organism: Rattus norvegicus
Source: Gene Ontology annotations
Aspect: biological process
Evidence codes: IEA electronic annotation

The chemical reactions and pathways resulting in the formation of pyrimidine deoxynucleoside monophosphate, a compound consisting of a pyrimidine base linked to a deoxyribose sugar esterified with phosphate on the sugar.

Genes annotated directly (1):
- Dut (deoxyuridine triphosphatase): involved in, IEA

Further genes annotated to more specific terms (5):
- Tyms (thymidylate synthetase)
- Rrm1 (ribonucleotide reductase catalytic subunit M1)
- Rrm2 (ribonucleotide reductase regulatory subunit M2)
- Dctd (dCMP deaminase)
- Shmt1 (serine hydroxymethyltransferase 1)

Identifier: GO:0009177
Synonyms: pyrimidine deoxyribonucleoside monophosphate anabolism; pyrimidine deoxyribonucleoside monophosphate biosynthesis; pyrimidine deoxyribonucleoside monophosphate formation; pyrimidine deoxyribonucleoside monophosphate synthesis
Parent terms: is a pyrimidine nucleoside monophosphate biosynthetic process; is a deoxyribonucleoside monophosphate biosynthetic process; is a pyrimidine deoxyribonucleoside monophosphate metabolic process
Child terms with annotated genes: dUMP biosynthetic process (2); dTMP biosynthetic process (6)
